Gene list: Nonalcoholic Fatty Liver Disease
Species: Homo sapiens
Database: Harmonizome dataset dbGAP Gene-Trait Associations
Description: A term referring to fatty replacement of the hepatic parenchyma which is not related to alcohol use. (Experimental Factor Ontology, EFO_0003095)
Set type: trait
Association: gene-trait associations curated from genetic association studies
Measurement: genetic association by data aggregation from genome-wide association and other genetic association studies

Genes (20):
- ACADS (acyl-CoA dehydrogenase short chain)
- ACADL (acyl-CoA dehydrogenase long chain)
- PPID (peptidylprolyl isomerase D)
- HBBP1 (hemoglobin subunit beta pseudogene 1)
- BCL11A (BCL11 transcription factor A)
- COL13A1 (collagen type XIII alpha 1 chain)
- FDFT1 (farnesyl-diphosphate farnesyltransferase 1)
- CRACR2A (calcium release activated channel regulator 2A)
- EHBP1L1 (EH domain binding protein 1 like 1)
- PKDCC (protein kinase domain containing, cytoplasmic)
- FARP1 (FERM, ARH/RhoGEF and pleckstrin domain protein 1)
- MAST4 (microtubule associated serine/threonine kinase family member 4)
- RBFOX1 (RNA binding fox-1 homolog 1)
- SLC9A9 (solute carrier family 9 member A9)
- ST8SIA1 (ST8 alpha-N-acetyl-neuraminide alpha-2,8-sialyltransferase 1)
- CACNA2D1 (calcium voltage-gated channel auxiliary subunit alpha2delta 1)
- SEL1L3 (SEL1L family member 3)
- MACROD2 (mono-ADP ribosylhydrolase 2)
- TRIM44 (TRIM family member 44)
- SLC46A3 (solute carrier family 46 member 3)
